GO term: positive regulation of endopeptidase activity
Species: Bos taurus
Database: Gene Ontology annotations
Description: Any process that increases the frequency, rate or extent of endopeptidase activity, the endohydrolysis of peptide bonds within proteins.
Identifier: GO:0010950
Parent terms: is a positive regulation of peptidase activity; is a regulation of endopeptidase activity
Aspect: biological process
Evidence codes: ISS sequence or structural similarity

Genes annotated directly (1):
- PRELID1 (PRELI domain containing 1): involved in, ISS
